# PMC5968398-Table 2.docx-1-IKZF3 IKZF3

Organism: Homo sapiens
Source: Enrichr library Rummagene transcription factors
Set type: gene sets mined from supplementary tables of open-access papers
Resource: https://rummagene.com/

Genes (41):
IFNL1, IFNL2, IFNL3, IL10, IL10RA, IL11RA, IL12A, IL12B, IL12RB1, IL13, IL13RA1, IL15, IL16, IL17A, IL17B, IL17F, IL18, IL18R1, IL18RAP, IL19, IL1A, IL1B, IL1R1, IL1R2, IL1RAP,
IL1RN, IL2, IL20, IL21, IL21R, IL22, IL22RA2, IL23A, IL23R, IL27, IL2RA, IL2RB, IL2RG, IL3, IL33R, IL36R

Study: PMC5968398
